# nodulus 2

Organism: Drosophila melanogaster
Source: Alliance of Genome Resources curated wild-type expression

Second most dorsal nodulus. Two distinct domains can be identified: a large dorsal and a smaller, ventral domain.

Genes expressed here (2):
- gce (germ cell-expressed bHLH-PAS): (adult stage, in situ reporter) PMID:28522854
- Met (Methoprene-tolerant): (adult stage, in situ reporter) PMID:28522854

Identifier: FBbt:00111053
Synonyms: NO II; NO2; nodulus layer 2; nodulus subcompartment 2; nodulus subunit II
Parent terms: is a nodulus
